# MP_ABSENT_RADIUS

Organism: Mus musculus
Source: MSigDB 2026.2.Mm, Mammalian Phenotype Ontology

missing the short bone of the lateral forearm

Members (9):
Morc2a Hotair Rspo2 Gli3 Tfap2a Fgf10 Sp8 Trp63 Rdh10

Exact source: MP:0000553
